# Isoquinoline-1,3,4(2H)-trione

Organism: Homo sapiens
Source: Probes & Drugs

Targets (5):
- CASP8 (caspase 8): biochemical pActivity 5.72
- CASP2 (caspase 2): biochemical pActivity 5.82
- CASP7 (caspase 7): biochemical pActivity 6.41
- CASP6 (caspase 6): biochemical pActivity 6.32
- CASP3 (caspase 3): biochemical pActivity 6.83
